# G-alpha

Organism: Caenorhabditis elegans
Source: WormEnrichr library Pfam Domains 2019
Set type: genes whose proteins contain a domain or belong to a family

Genes (18):
goa-1 gpa-5 gpa-9 gpa-1 gpa-14 gpa-16 gpa-2 gpa-12 odr-3 gpa-4 gpa-7 gpa-3 gpa-11 gpa-8 gpa-13 gpa-15 gpa-6 gpa-10
